ZNF396 (zinc finger protein 396)
Homo sapiens, ChEA3 tissue library, circulatory

Content: genes co-expressed with the factor in samples of this tissue

Co-expressed genes (300):
RASSF6, MOGAT3, GCNT3, SRARP, SLC36A2, NEK5, FAM186A, TMEM266, CDH7, CA6, CYP1A2, DDX25, TMEM105, ZNF835, RASGRP4, GSDMA, SLC5A5, VWA5B1, RP11-586D19.1, RP11-515E23.1, UPB1, BCL2L15, RNF157, CNR2, RHBG,
LILRA2, AC010287.1, WDR17, ZNF121, FCRL2, RP11-111M22.2, IAPP, PLA2G4D, KCNJ14, CFAP107, IGHVII-20-3, IZUMO1, SLC15A1, CACNA1A, BACH2, MYO15A, MARVELD3, GIPR, GPM6A, MACC1, RP11-617J18.1, KLRK1, DNAAF1, ABHD1, CCR4,
ADGRD2, HMGB1P39, PCDHA9, TRIM72, RP11-570L14.1, ANKRD45, ZNG1E, PAQR8, TLR10, RP5-1198O20.5, GPR35, RP5-994D16.11, RHD, MEFV, AP003068.18, STAC2, VDAC1P8, AC012454.4, RIMS2, ZCCHC8, CTD-2521M24.4, RP11-382D8.5, LRRC19, MTND2P12, BCL11A,
CTRC, AC016712.1, CHST5, FBXO48, CADM1, SMIM31, NPAS3, AL354828.1, GNG4, UBE2L5, ZNF268, TAT, CHGB, ZBTB8B, BCL2L14, PEAK3, EML6, CMB9-22P13.1, RP11-762H8.2, LYPD5, CDHR4, CA5A, LINC03042, INAVA, RPL21P135,
RSKR, ETFBKMT, GABRG3, CHIAP2, RP11-231P20.2, PTAFR, SLITRK5, ZNF665, B3GAT2, ZNF738, ZNF385C, RP11-209M4.1, STPG1, KCNT1, RP4-701O16.5, CYP3A5, DZANK1, KCNH6, RP11-15G8.1, TMC4, CCDC158, ATP1A4, HYKK, MYL10, YWHAQP5,
CFAP68, NLRP12, CTC-543D15.1, MTCO1P25, ANKS4B, MSR1, NEUROD1, RP11-339B9.1, SPATA17, TSLIG3C, PTGES3L, TMEM191C, CCNB3P1, ELAVL3, CDKL1, POU2F3, KCNG4, FAM153CP, AC110926.4, RNF222, GRAMD2A, KLHL35, ZC3H12D, SYT14, EMC3-AS1,
NCMAP, CCDC170, PRRG3, NPFFR1, CNDP1, UQCRHL, GPM6B, PCDHB1, CDC20B, CHDH, ZNF333, BCORP1, AC000367.1, ANKS1B, AC019109.1, C1orf167, FRMPD1, AC005154.7, CTB-159G17.3, CYP3A43, MINAR2, KLK11, PXYLP1, CNNM2, GSTO2,
PLD5, RP11-58E21.1, ONECUT3, FRRS1L, SCYL3, ZNF284, IQCN, NANOG, AICDA, AC136289.1, RPSAP36, CAPN12, ACSL6, RP11-503N18.5, C16orf54, SLC25A45, CTSW, AZU1, TTYH1, SVOP, EFCAB11, LGI1, ACVR2B, RPS6KA6, CA14,
PGBD4, RIC3, ADD2, RP11-484L7.1, RP11-34P1.1, CEP43, ZNF713, KCNJ15, AC002429.5, WDR31, NUGGC, MDS2, RRN3P3, ANKRD62, VENTX, RP11-358L22.2, UNGP1, ZNF556, SLC26A4, PSD4, ZNF114, PHACTR1, NAALADL2, LIPH, RP11-687F6.4,
MS4A10, TRAPPC2, WDR97, PLA2G2D, RSPH10B2, MARVELD2, KB-1980E6.2, TFAP4, BTN3A2, SLC24A4, DCD, FUT2BP, LILRA5, CELF4, A1BG, CPB1, IZUMO2, RP11-10O17.1, CCT6B, PGBD5, EIF3EP2, OLA1P2, ST8SIA1, BCDIN3D, SDK2,
RP11-286N22.8, ALG14, FFAR2, GPLD1, NABP1, LUZP2, GEMIN6, CTC-281F24.3, ZNF674, SUMO4, C1QTNF2, RAB12, C10orf67, MTHFD2P1, TMEM68, SKIDA1, RIC8B, TTC22, ABHD18, CFAP251, BSND, SOCS2, ZNF99, CEACAM8, THRB,
KCNJ3, DNASE1L3, CRIPT, IPO5P1, LRRC74B, SEPTIN14, EIF5AP2, CHST12, RP11-1016B18.1, DENND2C, EFNA5, RO60, LLNLF-187D8.1, BMPR1B, TCEANC, GBP1P1, ZNG1C, ZNF286B, SCIN, NR6A1, OPRD1, WDR93, RSPH10B, RP13-93L13.2, AP1M1
